# temperature-gated cation channel activity

Organism: Homo sapiens
Source: Gene Ontology annotations
Aspect: molecular function
Evidence codes: IDA direct assay; IEA electronic annotation; ISS sequence or structural similarity

Enables the transmembrane transfer of a cation by a channel that opens in response to a temperature stimulus (e.g. exposure to a temperature range different than the optimal temperature for that organism).

Genes annotated directly (2):
- TRPA1 (transient receptor potential cation channel subfamily A member 1): enables, IDA PMID:20547126
- KCNK4 (potassium two pore domain channel subfamily K member 4): enables, ISS; IEA

Identifier: GO:0097604
Synonyms: temperature gated cation channel activity; temperature-activated cation channel activity; temperature-dependent cation channel activity
Parent terms: is a monoatomic cation channel activity; is a temperature-gated ion channel activity
